response to muscle inactivity
Rattus norvegicus, Gene Ontology annotations

Any process that results in a change in state or activity of a cell or an organism (in terms of movement, secretion, enzyme production, gene expression, etc.) as a result of a muscle inactivity stimulus.

Identifier: GO:0014870
Parent terms: is a response to inactivity
Child terms with annotated genes: response to denervation involved in regulation of muscle adaptation (14)
Aspect: biological process
Evidence codes: IEP expression pattern

Genes annotated directly (3):
- Casq1 (calsequestrin 1): involved in, IEP PMID:11546666
- Pik3ca (phosphatidylinositol-4,5-bisphosphate 3-kinase, catalytic subunit alpha): involved in, IEP PMID:24124592
- Pkm (pyruvate kinase M1/2): involved in, IEP PMID:6331066

Further genes annotated to more specific terms (13):
- Nedd4 (NEDD4 E3 ubiquitin protein ligase)
- Mtmr4 (myotubularin related protein 4)
- Myog (myogenin)
- Dag1 (dystroglycan 1)
- Actn3 (actinin alpha 3)
- Utrn (utrophin)
- Trim63 (tripartite motif containing 63)
- Scn5a (sodium voltage-gated channel alpha subunit 5)
- Sgca (sarcoglycan, alpha)
- Dmd (dystrophin)
- Runx1 (RUNX family transcription factor 1)
- Fbxo32 (F-box protein 32)
- Hdac4 (histone deacetylase 4)
